GO term: tubulin deacetylase activity
Species: Gallus gallus
Database: Gene Ontology annotations
Description: Catalysis of the reaction: N-acetyl(alpha-tubulin) + H2O = alpha-tubulin + acetate.
Identifier: GO:0042903
Parent terms: is a hydrolase activity, acting on carbon-nitrogen (but not peptide) bonds, in linear amides; is a protein lysine deacetylase activity
Aspect: molecular function
Evidence codes: IEA electronic annotation

Genes annotated directly (1):
- SIRT2 (sirtuin 2): enables, IEA
